Structure: secondary gustatory nucleus trigeminal nucleus
Species: Danio rerio
Database: Alliance of Genome Resources curated wild-type expression
Description: Nucleus that lies rostral to the isthmic primary nucleus.
Identifier: ZFA:0000399
Synonyms: secondary gustatory nucleus trigeminal nuclei
Parent terms: is a sensory trigeminal nucleus; part of gustatory system
Aspect: zebrafish anatomy

Genes expressed here (4):
- pcdh19 (protocadherin 19): (Adult, RNA in situ) PMID:25612302
- pcdh17 (protocadherin 17): (Adult, RNA in situ) PMID:25612302
- cdh6 (cadherin 6): (Adult, RNA in situ) PMID:25612302
- adcyap1a (adenylate cyclase activating polypeptide 1a): (Adult, immunohistochemistry) PMID:19235874
